microRNA set: GO0036038 tctn b9d complex
Species: Homo sapiens
Database: miEAA, miRWalk GO mature

microRNAs (7):
- hsa-miR-92a-3p
- hsa-miR-192-5p
- hsa-miR-218-5p
- hsa-miR-148b-3p
- hsa-miR-124-3p
- hsa-miR-26b-5p
- hsa-miR-324-3p
